host-mediated activation of viral transcription
Sus scrofa, Gene Ontology annotations

A process in which a host organism initiates, promotes, or enhances the normal execution of viral transcription, the synthesis of either RNA on a template of DNA or DNA on a template of RNA.

Identifier: GO:0043923
Synonyms: positive regulation by host of viral transcription; positive regulation of viral transcription by host
Parent terms: is a host-mediated perturbation of viral transcription; is a host-mediated activation of viral process
Aspect: biological process
Evidence codes: IEA electronic annotation

Genes annotated directly: involved in, IEA (13):
CCNT1, ZNF639, EP300, RRP1B, TFAP4, SMARCA4, CTDP1, SMARCB1, LEF1, JUN, TAF11, SNW1, SP1
